Organism: Mus musculus
Source: miEAA, GO Annotations indirect mature

microRNAs (3):
- mmu-miR-124-3p
- mmu-miR-149-5p
- mmu-miR-30e-5p

microRNA set: metanephric S-shaped body morphogenesis (GO:0072284)
